# hsa-miR-1294

Organism: Homo sapiens
Source: ENCORI (starBase), predicted sites supported by Argonaute CLIP-seq

Targets (1474):
ZBTB47, ASIC1, ATG9A, FRAT2, SMURF1, GNB2, AGO1, PUDP, CSRNP3, KLHL21, GEMIN7, COX8A, TICRR, TMED10, MAP3K21, IPO9, DNAJC6, CD44, RAB35, GRB10, GTF3C4, TGFBR1, IFNAR2, MIER2, POLR2J,
ACAP3, CREB5, LMBR1L, SV2A, CDC25A, DNAJB12, HADH, GLTP, MEAF6, ZNF275, TMEM9, CHMP4B, ZFP82, KHSRP, PIM1, GSK3A, ADAR, N4BP2L2, CSRP1, IFNAR1, UNC45A, TET3, PLK3, GBA2, BAX,
MEAK7, MIDEAS, ANKRD17, SLCO2A1, MXI1, TAGLN, IARS1, GIPC1, STK38, UBE2G2, RER1, LCOR, GLYR1, ZHX1, WDFY3, DHX34, LRRC8A, ZNF385A, OVCA2, NFIC, SLC38A10, TSPAN9, LIMD1, ZNF33B, ZNF839,
APLP2, PDE4DIP, GAS6, TMBIM6, TMEM263, SERP1, CELSR2, ZCCHC24, NFIX, ZNF106, SLC2A14, TRANK1, MAVS, CLIC4, PEG3, MYO9B, PPIF, AGPAT3, RSBN1, SLC22A23, IL18BP, GULP1, RNF187, ZBTB39, ZMAT3,
MAFK, LSM11, TXNIP, CSRNP2, PIK3R2, SDF2, EIF1B, UAP1L1, SETD1B, MTMR2, CREBZF, NONO, XPOT, ACER3, PLEKHA1, GPR176, MTHFR, ZNF331, DYNLRB1, BCL2L1, YTHDF1, ZNF703, EARS2, MAP4K4, TRMT61A,
PGM2L1, AKT2, ARID1A, GANAB, CYLD, DUSP7, PLXNC1, TRIB1, TTLL4, SMG5, CLIP1, PIGU, LMNB2, CDK16, FAM168B, EPAS1, AKIRIN2, ARHGAP28, CLN8, ATP6V1G1, NOP9, CENPO, NAGA, LCP1, ABCB8,
SBF2, SUN1, TNFRSF11B, MFHAS1, RNF38, ZNF358, ADAP1, SORT1, EFHD2, TPM1, NSUN2, IQGAP1, MYD88, UPK3BL1, USP12, ENTPD6, EIF4EBP2, PRR13, VEGFB, WDR45B, KIAA1671, WDR82, FBXW5, ERAP1, ALDH9A1,
EPSTI1, HAS2, RET, PEX11B, DDI2, FUT4, COTL1, MYLIP, TMOD2, TRIM14, ARHGDIA, ATP8B2, RHOA, EPHX1, ATP6V0D1, ATP5MC2, SIPA1L3, ATG13, EIF1, SYNPO2L, KMT5C, ADRB2, AP3S2, HMGCR, SCARA3,
NECTIN1, EFCAB14, PTPRN, TTYH3, DLX3, NES, CYB5R3, ZNF417, C1orf159, PLAGL2, PRDM1, DMD, RAB29, DCUN1D1, MYH9, COL4A1, UBP1, LYSMD3, SEC24C, MUL1, NFE2L1, LY6E, SPTBN1, MRFAP1L1, PYGO2,
LASP1, LPGAT1, HOXA9, JUP, EFNB2, SYNJ2, RRM2, EIF1AX, KPNA1, PLCG1, GDAP2, ZNF17, HMGA1, DHX40, COPS7B, WBP2, SLC38A1, ADNP2, ATP2A2, NUP205, METTL9, HNRNPU, BEND4, AP2B1, GIT2,
CDIPT, RAB22A, SEPTIN11, ITGB8, GGA1, MRGBP, C9orf40, ADRM1, ADAMTS1, SF1, KIAA0930, SLC6A17, GOLGA8A, CLDN3, ZMIZ2, SP1, ARRB2, DMTN, ILF3, ZNF282, CELF2, ABHD2, PTMS, NYNRIN, CDK19,
GET4, SWAP70, DDX19A, KLF9, SMO, CCL5, NPEPL1, PAFAH1B1, NANOS1, BLCAP, TMEM178B, CITED2, AKT1, UNC80, FAM117A, SLC25A44, TRRAP, SDC3, TRIM47, GTF3C1, BAIAP2L1, KRT80, GNS, HNRNPUL2-BSCL2, REEP3,
PDE4D, ISCA1, MAP1B, CGGBP1, GPAT4, FZD3, DIABLO, CRTAP, PSME3, NEDD4L, RAD18, UBE2D3, NTRK2, TTI1, FBXW2, LGALS3BP, SESTD1, PTP4A2, USP31, HGH1, ARHGEF7, CAPN5, CRTC2, ADAT1, UNC13B,
CBFA2T3, SLC7A6, CNTNAP1, NPTN, MED17, SPMIP1, FAM234A, TGM2, ITPRIP, AC105052.3, ADRB3, NUCB2, PPM1F, PER1, ZNF93, WNK1, FOXP4, PGGHG, CLDN4, LZTS3, NAV1, AC068946.2, BLTP3A, MEN1, TECPR2,
CTDSP2, AC048338.2, HIC2, SNX25, CD80, RALGPS2, H2AZ2, RCN2, TSPAN7, NOL9, ZNF107, HSPD1, SEMA4B, REXO1, MGST1, SLC25A37, CMTM4, STYX, TIMP3, ZWILCH, MCFD2, AC004080.3, PCYOX1, TUBB4A, MRM2,
COIL, QSER1, WARS1, AC093525.2, PAQR3, BAHD1, ATP2B4, IMPDH1, KAT6A, NUMA1, CHST15, SLC9A1, E2F2, STX17, B4GAT1, NSD2, RUNX3, SLC66A2, NKAIN1, UNC119B, C1orf21, MYCN, AC132217.2, HM13, ZNF507,
STIMATE, TGFBR3, PLXND1, TRPM7, MGA, PATL1, ZNF740, CDCA5, PCNX3, ZNF765, FBXO45, TM9SF4, CCDC82, LDOC1, ZSWIM4, LRCH4, MTURN, CALU, PIK3R6, NEXMIF, ADIPOR2, CORO2B, MTPN, CHMP1A, POT1,
SLC7A1, SPON1, API5, ADD1, MIER3, ACP1, B4GALT3, CRIP2, ZNF875, NPLOC4, CBX2, DCUN1D3, RNF43, ZNF322, SLC44A2, HUWE1, TRAM2, PCSK6, RETREG3, KCNQ4, KIAA0232, DTNA, HS2ST1, NLGN2, GTF2F1,
RRBP1, AKNA, SNX3, FZD5, CASKIN2, INPP5A, SPSB1, SRSF6, BAP1, ARL6IP1, PSD3, PMEPA1, SVEP1, FBXL19, PTP4A1, WNT7B, SLC12A7, SENP1, SHC1, ARHGAP18, LIN52, OGFOD1, YOD1, ITSN1, DACT3,
HMGB3, ZBTB37, ANKRD52, XK, STK39, TTC7A, VCPIP1, OPA1, ZNF462, SPIN4, NHLRC3, MFGE8, RABGAP1, ZNF45, GRIA4, P3H4, GOLGA3, CINP, ALDH4A1, NOTCH3, FBXO32, SMC1A, ZNF85, APLN, ABHD14B,
MICAL3, PHACTR4, AREL1, C22orf39, ANO6, CTNND2, RASGRP1, ZNF562, DLGAP4, KAT7, ATXN2L, MAML2, SNX30, NELFB, BACE2, MLLT1, PLEC, LOXL2, ADPGK, ARHGAP1, CCNJL, DYRK1B, AL049844.1, ANKH, PODXL,
ALG10B, FAM222B, PAICS, PABPC3, BICDL1, TGFBR2, TRAPPC10, NOTCH2, NRGN, CTNNBIP1, CHIC1, CHCHD7, LMBR1, AC007192.1, PACS1, CDC42EP1, VSIG10, DUSP3, BCAM, TBCEL, PITPNM2, RAPGEF1, CTBP2, ENTPD1, POLR2J3,
CLPTM1L, PKIA, POGK, SCAP, SRSF8, MTREX, MAML1, MFSD12, EIF4EBP1, EHF, FNDC3B, ATP6V0E2, GSK3B, CDK17, CHD6, TRAK2, LIMD2, TMEM151B, ANXA11, SMIM13, DGKZ, TRIM2, NFE2L3, IRF2BP2, VPS39,
AL135905.2, RAB30, ZDHHC5, MSL1, IFITM3, KDM6B, AMOTL2, CDR2L, DENND5B, FLT4, TMEM129, SAR1B, C2CD2, VXN, PTPRB, SH3GLB2, MEIS1, GORASP2, PEG10, SCD, ARHGAP29, SLC6A9, KDM2A, TLE4, MKLN1,
NDST1, SYNGR2, DUSP9, ZNF714, IL1R1, PREB, PDLIM7, PLK1, SLC2A3, CCDC8, CHST11, SESN2, JPT2, KLC2, DDAH1, AP1G1, CAVIN1, MFSD6, R3HDM4, VANGL2, MFSD2B, H6PD, HIBADH, CDK18, PLXNB2,
NT5DC3, GAS2L1, SNRNP48, PTPN1, GNPDA1, PMAIP1, RNF168, CNTRL, PKD1, PALD1, GXYLT1, SP2, COL12A1, DPH1, ZNF460, RAB8A, APOBEC3C, DMWD, FKBP4, TPM3, SKIL, C19orf47, THBS1, PCDH1, CALR,
MYCL, MAST3, MAPK1, TONSL, STX6, TEAD2, ZNF445, SH3BP4, FZD4, HBG2, GIGYF2, MTHFD2, WDR48, SRSF3, ARL5B, RDX, PCDHGC3, ZFAND2B, HSPG2, NID1, OAS2, CDK6, SLC41A1, KCTD20, LPCAT1,
SCRN1, CAMK1, DHX37, EHMT1, DNTTIP1, SUSD6, RTF2, ZNF319, ASH1L, MPZL1, UPK3BL2, DENND11, TIRAP, TMEM120B, HOXA6, CARHSP1, STXBP1, CHD4, PTPA, LCLAT1, RAB10, RGP1, CCND1, ULK2, PHETA1,
TP53INP1, E2F3, ALDH3B2, ZNF391, ZNF627, TOP1, EMP1, RPL23A, PPIL2, TNS1, CIC, UBFD1, OXCT1, TNS2, PTPRU, PRKAA2, ZHX2, PHF1, HUS1, IKZF4, PPP2R5A, SPN, TIGAR, EGR1, ELOVL1,
EAF1, GUCY1A2, PHLPP1, MXRA7, EEIG1, SERPINB9, DARS2, COLGALT1, SIGMAR1, SPTSSB, DOK6, UBL4A, EIF4G3, SULF2, ARID3B, STK35, SLC6A8, ZNF746, CLSTN3, PTGFRN, CANX, DYM, POM121C, ZNF516, MIS12,
CALM3, SUCLG2, MON1B, CERS6, BPNT2, SLC36A1, CDKN1A, AP2M1, BRK1, CDC34, CRK, TANC1, SLC29A2, QSOX1, KCNK5, CCK, WDR7, KMT2C, CALCOCO1, ZNF561, ESYT2, ATN1, CDCA4, MYCBP2, SOX12,
RBM33, FBN2, TCF7L1, OS9, PFKFB2, TMEM87B, KRAS, PRUNE2, C8orf58, RGS16, MAU2, UBXN4, RTL8C, GLO1, ADIPOR1, INTS3, IER5, SKIDA1, TMED5, ADAM10, KIF1A, SLC31A1, PPFIA3, ZNF512B, HOXD1,
NFKBIA, WDFY2, SLC2A1, LCORL, FBXO46, ARB2A, RABEP1, SH3BP5L, TET2, TNFRSF12A, KLHL24, YWHAH, SH3GL1, TSPAN14, POGZ, ZFHX3, CARM1, TNKS, IL2RB, SF3B4, USP38, IFFO2, YWHAG, PVR, MAF,
PPP4R3B, KMT2A, STK36, ABL1, ADAM9, LYNX1, CNOT12, SMIM29, TOR1AIP2, EEF1G, DBN1, MIEF1, POLR1A, ANKRD54, TCOF1, SETD7, MSI2, PRRX1, MXD1, SLAMF1, AC012184.2, AC105052.1, BFAR, FAM53B, TP53,
B4GALT5, LDLR, FMNL3, ZNF618, AHNAK2, MBP, B3GLCT, CD109, KIAA0040, GPRC5A, EMB, YES1, MRTFA, FZD6, STK40, LANCL1, PRRC2C, DUSP18, RAB18, NUP153, IGFBP5, CLCN5, SCNN1A, DAG1, PPP1R16B,
TMEM184B, ARFGEF2, CREB3L2, ACTG1, CNDP2, DOP1A, NCR3LG1, TNS3, GABRA4, CD164, SLC6A6, HACD2, QSOX2, POU3F3, ONECUT2, ANKFY1, HBEGF, CPSF2, KDELR3, KMT2D, CDKN1B, SON, DYRK1A, ADRA2A, DPF2,
TNFSF9, MORC4, MVB12B, ANKRD49, USP24, TMEM127, TNRC6B, RAB3GAP2, GOLM1, FADS1, XPC, IRF4, NPTX1, NUB1, DCAF10, MINK1, NACC1, CBX5, ANKRD50, ARID1B, MLEC, PPARD, CFLAR, SRPRA, COL6A1,
SMG6, SLC38A2, SLC16A2, ARHGAP33, ADAM19, SECISBP2L, TNFRSF1A, OTUD5, KMT5A, XRN1, DGKA, CDH5, FSD1L, UGCG, MANEAL, FZR1, DORIP1, IQSEC1, USP34, RAB5C, FKBP1B, SYP, ARL8B, ZNF280B, CNST,
RREB1, SACK1G, TMED8, RERE, SUFU, ADCY2, ZNF317, LARS2, SYNM, BLOC1S6, CAPZA2, ZBTB7A, ELAPOR1, LRCH2, DNM2, BAZ2A, FGR, CARD10, ADM, EGFR, PTCD1, C12orf76, THEM6, XYLT2, RARA,
CERK, FZD10, LYSMD4, SREK1IP1, NKIRAS2, NOP14, NR1D2, BRWD1, BGN, TOMM70, TAB1, SZT2, ICMT, SLC9A6, POFUT3, PFKL, CDK2, TOLLIP, GPX3, BCCIP, VEGFA, NCAPD2, NAB1, SLC25A23, EIF1AD,
TCF3, PSME3IP1, ZNF585A, CLDN12, HELLS, NCSTN, TMEM267, SPIN1, PDPN, MOCS2, CCDC186, NCOA6, KLHL15, PCDHAC2, ZC3HAV1, NFIB, USP49, THY1, TSC22D1, PIK3R1, PUM1, MRPS25, SMARCD1, PC, NAGPA,
AP002990.1, AK2, SELENON, RICTOR, ST3GAL2, KIF1B, CAP2, TGOLN2, SLC31A2, HNRNPA0, PLBD2, HIF1AN, PPP1R12B, ITGA5, RPUSD1, STK32B, IP6K1, SPTLC2, CAPRIN1, CD59, TLN1, ZNF589, FAM89B, ATXN7L3, NRAS,
RND3, VMA21, ZNF862, TEK, DSTYK, HOXB9, STK4, MARK2, SLC17A5, ZNF701, MPI, TFPI, ADD2, HOXC4, CACTIN, NIPSNAP1, PDLIM5, YWHAE, TNFRSF13C, TXLNA, RBFOX2, FAM135A, CLDN11, ANGPTL2, ACACA,
DENND4B, SEC24A, TBC1D20, GPRC5B, TLE3, ALDH1A2, ALG10, IGF2, JCAD, CLIP4, PDPR, STARD3, NCOR1, RB1CC1, CPLX2, DCTN4, GIT1, FN1, MTCL2, AP001273.2, PGRMC1, BICD2, RAF1, UNKL, RPL27A,
FBXL12, PRPF18, ENTPD7, CYB561D1, DES, SURF4, DCAF5, ZFP36, RUBCN, PRMT6, MAP3K3, KMT2B, BSCL2, GRHL2, PARM1, FOXJ3, ENO1, CEP97, GUCD1, MIDN, ATG16L1, NHERF1, DDX23, ARHGEF12, CHM,
PEX19, DGKE, ZDHHC12, TBL1X, EHD2, ULK1, NUP188, CDC42SE1, RAB11FIP2, MICALL1, MYO18A, PLPP3, SEPTIN3, POLR2A, EREG, ZSWIM8, SMARCC2, HGS, RBM8A, FOXRED2, PDCD7, STC2, SHANK3, ZHX3, SLC20A2,
MTMR1, ZNF268, KPNA6, ADCY6, HNRNPC, HDAC1, AC013477.1, KHNYN, PAPPA, GOLPH3, GNA12, TRAK1, PPIB, STX16-NPEPL1, PON2, LINGO1, UBXN2B, MPRIP, PTPRG, EHD1, IGF2BP3, CLTB, HEG1, ZNF33A, LAMTOR4,
KCTD21, SIN3A, WASHC4, RFC1, MYORG, NPEPPS, RBAK, SRF, ARFGAP3, NUTF2, TANC2, HSPA12A, COL4A6, UCK1, SLC39A6, RALGAPB, VPS33A, ZNF92, CLASP1, TAF9B, GALNT10, MKRN1, AC009879.3, ZDHHC22, TGFB1I1,
TRIM8, DTX3L, LDB1, RFX7, PRMT2IP, EPPK1, OMG, AR, BAG1, SAMD8, CLSTN1, KREMEN1, ARID5B, GLB1, ZIM2, AQP4, TFRC, SH3PXD2A, RTL8B, CFL2, LTBP2, S100A1, TUBB6, PAK2, TYK2,
FAM219A, ZNF200, ATP6V1C1, ZNF197, COMT, EDEM1, GALNT17, CNP, MAT2A, AMMECR1L, TATDN2, MAP3K9, CDC42BPB, ARF3, CUX1, ATP1B2, SLC16A9, IGF1R, SLC29A4, ERC1, RNF126, PDHX, SORBS1, ACTN4, AC069544.1,
ETS1, NOL4L, DPAGT1, ITPKB, PHACTR2, LAMTOR1, PDHA1, FOXK1, MEIS2, TMEM121B, CTTN, PLXNA3, BDKRB2, PTPRJ, MCAM, SRGAP1, GLI3, GIGYF1, ERBIN, GNB4, MAP4, MTMR3, SEC14L1, COL1A1, ZNF592,
SETX, ZNF689, CANT1, GDE1, ZCCHC2, ZNF644, P4HB, IKBKB, TAOK1, SHROOM4, LARP1, CCDC6, RPL13A, IFNLR1, SCRT2, DAB2IP, DUSP2, ARPIN-AP3S2, DYNC1LI2, OR7D2, FKRP, GLUD1, AC069288.1, CD48, PKM,
LSG1, CRY2, SIKE1, DDX46, AQP3, SLC5A3, IL24, SVIL, TWIST1, AIF1L, TMEM109, PIP4K2C, ZFAND3, KSR2, HK1, ZNF138, GSTK1, SLC30A1, DIDO1, ZCCHC14, FIGNL2, WASF2, AP3M1, HECTD3, ACTR1A,
BBX, ZC3H13, AC048338.1, CDK9, ABRAXAS1, PLAU, PPP2R1B, FGFR1, PURB, CES2, ZBTB34, MKNK2, DDX19B, OGT, GRB2, GPRIN3, UBE2N, ZNF395, GATA4, ITPR3, ADRB1, TRABD, FN3KRP, TAGLN2, COL6A2,
ASB1, CEP78, ZDHHC6, FNIP2, TRIB2, ARPC2, DCUN1D4, EIF4A1, SH3GLB1, USP22, SLC16A3, CBL, FRK, IBA57, ATXN7, CAND2, LUC7L3, ZNF12, EXOC5, KIF3B, ZNF384, VIM, TEAD1, VAMP2, CMIP,
SAMTOR, CCDC71L, UGDH, RPS6KA2, ARL8A, ATP2B2, BLOC1S1, CARD19, SAMD4B, ILRUN, ZFHX4, NUFIP2, RMND5B, IRF2BPL, FADD, DDX3Y, IFITM2, SPARC, SLC39A14, KALRN, HYOU1, PLK2, FXR2, CCND2, CCN2,
CD276, CNOT8, MRPL20, CS, ATP6V0A1, GATD3, EPN1, FLII, EPB41L1, TNPO2, CRIPT, DNAJC11, TPX2, ATP6V0C, HSDL1, CHD7, SRM, MYC, SEC16A, STARD3NL, GAPDH, ZBTB44, SLC35D4, ABCA1, ZBTB5,
IGF2BP1, UQCR11, BLTP2, ABCG2, ICAM1, SLC25A24, TP53INP2, DICER1, LHFPL2, PDPK1, C1QTNF6, ISOC1, KCMF1, POM121, EFNB1, MOSPD1, RNF157, FADS3, BRAP, KLF12, AAGAB, NF2, CXCL8, TLE1, ANKRD40,
PALM2AKAP2, CDC42BPA, LIMS1, TNFAIP1, LETM1, DPM2, ZNF3, SMYD5, EDN1, RUNX1, CAPNS1, RNF170, ZBED3, POGLUT3, CPM, MLF2, MRPS27, BCL2L2, AXL, PPP1R15B, UFM1, NFAT5, NPM1, MDK
